# positive regulation of neutrophil chemotaxis

Organism: Gallus gallus
Source: Gene Ontology annotations
Aspect: biological process
Evidence codes: IEA electronic annotation; ISS sequence or structural similarity

Any process that increases the frequency, rate, or extent of neutrophil chemotaxis. Neutrophil chemotaxis is the directed movement of a neutrophil cell, the most numerous polymorphonuclear leukocyte found in the blood, in response to an external stimulus, usually an infection or wounding.

Genes annotated directly (1):
- RIPOR2 (RHO family interacting cell polarization regulator 2): involved in, ISS

Genes annotated directly: involved in, IEA (8):
C1QBP CD74 DAPK2 DNM1L MCU MOSPD2 NCKAP1L RAC1

Identifier: GO:0090023
Parent terms: is a positive regulation of granulocyte chemotaxis; is a regulation of neutrophil chemotaxis; is a positive regulation of neutrophil migration
Regulates: positively regulates neutrophil chemotaxis
